Pinus massoniana: curated Gene Ontology annotations
Source: UniProt-GOA
Evidence codes: EXP inferred from experiment; IDA direct assay; ISS sequence or structural similarity

negative regulation of lipid storage (biological process, GO:0010888)
- A0A060LAL9 (Peroxygenase): involved in, ISS

lipid droplet (cellular component, GO:0005811)
- A0A060L4I9 (Oleosin L): located in, EXP PMID:24954070
- A0A060L102 (Oleosin G): located in, EXP PMID:24954070
- A0A140FAN3 (11-beta-hydroxysteroid dehydrogenase): located in, EXP PMID:26897709
- A0A060LAL9: located in, EXP PMID:24954070

monolayer-surrounded lipid storage body (cellular component, GO:0012511)
- A0A060L4I9: located in, IDA PMID:24954070
- A0A060L102: located in, IDA PMID:24954070
- A0A060LAL9: located in, IDA PMID:24954070

11-beta-hydroxysteroid dehydrogenase (NADP+) activity (molecular function, GO:0070524)
- A0A140FAN3: enables, EXP PMID:26897709

calcium ion binding (molecular function, GO:0005509)
- A0A060LAL9: enables, ISS

estradiol 17-beta-dehydrogenase [NAD(P)+] activity (molecular function, GO:0004303)
- A0A140FAN3: enables, EXP PMID:26897709

heme binding (molecular function, GO:0020037)
- A0A060LAL9: enables, ISS

plant seed peroxygenase activity (molecular function, GO:1990137)
- A0A060LAL9: enables, ISS

protein homodimerization activity (molecular function, GO:0042803)
- A0A060LAL9: enables, ISS
